ANKFY1
Homo sapiens, Harmonizome dataset Pathway Commons Protein-Protein Interactions

ankyrin repeat and FYVE domain containing 1. This gene encodes a cytoplasmic protein that contains a coiled-coil structure and a BTB/POZ domain at its N-terminus, ankyrin repeats in the middle portion, and a FYVE-finger motif at its C-terminus. This protein belongs to a subgroup of double zinc finger proteins which may be involved in vesicle or protein transport. Alternate splicing results in multiple transcript variants of this gene. [provided by RefSeq, Apr 2012] (NCBI Entrez Gene Database, 51479)

Link: http://www.ncbi.nlm.nih.gov/gene/51479
Set type: interacting protein
Association: protein-protein associations from low-throughput or high-throughput protein-protein interaction data
Measurement: association by data aggregation

Genes (1119):
VIM, RPS4X, TGM3, RAP1A, PPP3CB, SNX27, CLCN7, EXOSC3, RRAS2, MYLK2, KRT78, PRKAA1, AP3D1, RPS9, CWC15, RAC1, TRAPPC4, HSPD1, PPM1B, EZH2, RPLP1, RRP1, RTRAF, EIF4A1, PABPC3,
CCT6A, EXOC3, TAF15, WASHC2A, TTBK2, NUDT1, RPS6KA1, CAD, SMC3, RPL35A, TMC1, RAB18, PPP1CC, FAU, PCTP, PTPN6, TRIM24, SEC24C, SNRPG, RPS6KA3, DDX39A, TBC1D15, PCLAF, FKBP4, PRPF19,
RPF2, GOLIM4, TLN1, SMARCA4, LAMP2, KRT10, RBM43, CDC42SE2, ARG1, DOCK5, RPS2, SRSF4, STAT5A, PLRG1, NOP56, ETFA, GOSR2, ARHGAP17, GTF3C4, BLOC1S4, RPS11, GOLGA7, RPS7, TOGARAM1, MYO6,
EDC4, STBD1, SEL1L, SH3BP1, PAICS, DDX50, EBNA1BP2, PPP2R2A, ACAD11, RPL19, PCMT1, RSU1, PLEK2, AP3S1, DSP, PLEKHF2, RO60, RFC1, GSPT1, ADSL, HSPA8, SMARCC2, RPL28, SLC7A6, RPL18A,
RPL10A, TBC1D9B, VPS45, REPS1, CNN1, ROCK1, DCAF17, ATR, RALA, RAP1GDS1, EXOC6, RPL23A, PDCD6, YBX3, TRIM28, RANBP6, GPC6, ARL15, PURA, EEF2, MAP2K2, HSPE1, PICK1, EXOC1, PCYOX1,
SRM, LARS1, DNAJC10, HNRNPH1, ATG7, WDTC1, ALB, RCN2, CSNK1D, CDC16, ATP6V1G2, SLC25A5, MARS1, SNRPF, GBF1, PPP2R1B, DUT, EXPH5, COG5, RPL21, WDR18, PGD, IRF9, DDX41, H2AC4,
SEC23A, ARL2, TGFBRAP1, RPA1, HSD17B10, MAP1LC3B, NPEPPS, PABPC1, PAIP2, RBX1, MED23, MAP1S, RBMXL2, RPL3L, CDIPT, SGK3, ACSF2, SNX13, TSR2, HCFC1, EXOC4, NRIP1, VPS35, SNRPA, ATP6V1E1,
PFN1, IMPDH2, ACTR3, IDH3A, MED1, NRBF2, PSPC1, HSP90AB1, MED16, OSBP, HNRNPH3, TTC19, RHOT1, RBM25, PFAS, MED13, DYNLL1, MPP2, NEDD1, RPL18, ATG16L1, YBX1, STXBP3, GOLT1B, TAOK1,
SSBP1, COPB1, MTPN, PRPF6, NUP205, CSTA, KIF5B, TCP1, TIAL1, STX7, NAT10, STK39, KRT24, STK38, ERBB3, VPS52, GAPVD1, VPS18, HNRNPA3, DSC1, ALDH9A1, HP1BP3, DHX9, G3BP2, ARL6IP1,
PABPN1, CDK5, DYNLRB1, GUCY2F, PRKAR2A, HSPA9, RPS18, VPS51, PITPNM1, RPL5, KRI1, LRBA, NAPA, SH3GLB1, EWSR1, ELL, H2BC21, AP2M1, LYAR, SHD, PELP1, PHLDA3, CPSF6, EXOC2, STIP1,
VPS37B, PTPN9, GM2A, DDX5, HSPA1B, PTPN1, HNRNPM, STARD7, NRAS, PHB2, KRT5, VPS39, SF3A1, H1-10, LUC7L2, RPS3, CHMP6, SCFD2, SSRP1, RPL22, CDC42BPG, NUCLEOLIN, C1QBP, FAM120A, PTBP1,
RRBP1, NUP88, G3BP1, YKT6, H2BC13, HSPA5, NF2, TRIM45, RAB43, CAB39, ALDH7A1, ESR1, RBM39, EGFR, ATG13, ARPC2, GOLPH3, RPL8, PDIA6, RPS4Y1, CDC5L, BLOC1S1, RPS10, PTK2B, EIF2AK2,
FLNB, GSN, SNAP23, COG4, NUDT21, GRTP1, SLC30A9, CPT1A, GABARAPL2, ERGIC1, UBA5, RBM28, MRPS31, AKAP9, MAPK3, FOXO3, MED4, CDC42BPB, VARS1, SMC1A, RPLP2, VSIG8, PHLDA2, SPTAN1, ATP6V1A,
PA2G4, SNRPD2, DNAJA1, FMR1, VASP, VPS33A, LAMTOR3, ABR, COPE, SH3GL2, SSR4, YWHAZ, FGD3, KLC1, RPL10, ACTB, ESR2, ATP6V1H, STX5, SNRPC, SMC4, KRT4, PTCD3, TXLNA, TAP1,
WDR5, WASHC5, TBC1D10B, ANAPC7, PGAM5, SERBP1, STXBP2, ARL8B, TMEM160, RAB1B, DOCK1, RRP12, GNA11, RAB1A, DDX17, TEX10, STAT5B, PROSER2, EXOC5, RPS8, ABI1, PRMT1, GTF3C5, GPI, SMAD4,
FLG, MOB1B, HEATR4, SF3B3, SNRNP200, CLPB, FIP1L1, DDX3X, GANAB, LARP1, WDFY1, OSBPL8, PITPNA, SEC23B, AHSA1, RPL34, HNRNPDL, NCOA3, SNX12, PFKP, MRPS27, AMBRA1, LAD1, GTF3C3, RAP2B,
MED12, SEC31A, PFN2, ANKRD28, SND1, NFKB1, LSG1, CLCF1, HNRNPH2, RPS25, PHGDH, ARHGAP18, DAZAP1, TUBB1, EHD1, RAB20, HNRNPK, HOOK2, DOK7, USO1, MED24, BNIP1, DDX1, DOK1, ARHGEF26,
ARFGEF1, TNFAIP8, KRT31, PRKDC, PLOD3, CHEK1, DHX36, DIAPH1, RALY, GIGYF1, DLGAP4, DSG1, EEF1A2, CKAP5, SLC25A3, TELO2, ANAPC5, SYK, BRD8, DYNC1I2, HAUS1, TIA1, AZGP1, GAPDH, KRT6B,
VAMP3, LAP3, PRKCI, RANBP2, CTNNB1, ACAT1, RHOT2, URGCP, BLOC1S2, CHP1, LGALS3BP, SPTBN1, VPS28, ARL5A, PLOD1, PSMD1, RPL24, SNX6, RPL27, MIDEAS, CUX1, SNX2, PRKAG1, VPS25, TAP2,
LAMP1, FLNC, PUF60, PIK3R1, RINT1, VTA1, PPT1, RBM47, POLR2E, RPS26, TARDBP, RAB5B, FLG2, RPL3, GNL3, DGKQ, SSB, IPO5, COG3, CTSA, DUSP3, HK1, CLASP2, LYN, NAPG,
DHX30, KRT6A, DYNC1LI1, ECSIT, RAB9A, STRAP, DOP1B, FUS, KRT76, SMARCB1, RPLP0, SCN1A, KRT85, YWHAE, PIP, GRK5, MICALL1, PACSIN2, RPL15, CTTN, SEPTIN7, MDH2, RPS6KA4, RPL30, SEPTIN2,
DPF2, RBM10, DYNC1LI2, STEAP3, DHX15, PEBP1, UBC, MTA2, GOLGA3, STX3, DCAF5, TFG, SCYL1, RPS27L, AP3M1, RFC2, PES1, RANGAP1, HR, PLA2G4A, TBC1D2B, HGS, RPL17, PDCD4, SEPTIN8,
MAP1LC3A, GSTP1, ARCN1, HNRNPU, MYOF, ANK2, SSR1, PTP4A1, EPB41L2, NOP2, SCAMP3, SRSF7, KATNAL2, RIC8A, PI4K2A, ARHGEF2, NAAA, VPS16, HSPA4L, PMF1, ANXA6, IST1, KRT3, PPP1CA, TUT4,
WDR62, AP1S1, LEMD3, TECPR2, CANX, MTOR, PRKAB1, MED17, KRT75, HADHB, SHMT2, RPS5, C18orf32, CCT3, CLTC, ATP6V1D, GPRC5A, SNX8, SNX9, USPL1, XRCC6, STOML2, TUFM, PABPC1L, PBRM1,
HTATSF1, TRAP1, FLII, PGK1, DCAF11, ACTN3, NIPSNAP1, SCARB2, CALM1, ENO2, VPS36, STX4, SNRPD3, PRKRA, SCAMP1, RPL32, RPL23, LANCL1, ZW10, RAB8A, OXSR1, RUFY1, NSF, DDB1, PKM,
FGD4, CDK1, PABPC5, DNAAF4, RPS19, WDFY3, NAMPT, ENO1, TOP1, MAP2K3, TRAPPC5, MOSPD2, SDHA, PRPH, CLN5, SEPTIN11, FIG4, EXOC7, LRRC1, PACS1, COPG2, RPL13AP3, VAPB, RAB25, EPB41L5,
GNB3, KEAP1, GOPC, PRDX6, NBR1, FNBP1L, ATG3, ATP6V0C, RPL7, SMAD2, SEPTIN10, MATR3, PLIN3, SNRPD1, KRT82, CHM, MAPK1, CDK11A, KRT16, STAT1, ACTBL2, RPL29, RPS24, PARP1, TXN,
CDC23, HIP1R, PRDX1, KRT14, CUL3, GOSR1, TAGLN2, MCM2, UNC80, MRPL44, RHEB, BAIAP2, MED14, NANS, VRK1, SH2D3A, SEC61B, FARSB, YIF1A, PHB1, PSEN1, HNRNPA0, APPL2, CAPZB, RMND1,
SNRNP70, CTPS1, NAP1L1, SNX17, KRT1, H4C6, CISD2, PDXK, GABARAPL1, KRT6C, MCCC2, STAT6, TARS1, ZNF638, HSP90AA1, LIN7A, RBM34, ANXA1, AAK1, P4HB, RPL6, TRIM21, TMED1, MAPK14, RAB3GAP2,
ARFGEF2, DCTN2, VPS26A, VPS11, HACD3, XPO4, SQSTM1, AGL, FTSJ3, CAND1, SRSF5, RBM4B, CDC42, SNX15, U2AF2, HCFC2, MIF, KRT33B, STAM, ACTA2, LRRC15, SERPINB3, MED27, TUBA1C, ALDH3A2,
AGO2, AGK, KYAT3, MAP1B, PDIA3, ITPK1, WBP2, PRDX3, RALB, RPS6KA5, HSP90AA2P, NCOA7, HNRNPAB, SRSF11, RPL13, NCAPG, TJP2, HAUS3, RPS6, WARS1, STRBP, FTO, ATP6V1C2, PDS5A, ELAVL1,
SMARCA5, RAE1, COPZ1, DDX21, RANBP1, HNRNPUL1, RPL10L, USP9X, CALR, AP3B1, LIN7C, SEC22B, GSK3B, VAC14, PABPC4, RIN1, TUBB, HSPB1, PKLR, MYH2, RACK1, TBC1D1, RBBP4, SPRR1B, SRSF1,
CCAR1, PRDX4, GTF3C1, RHOF, NEU1, CGN, IGF2BP1, ILK, RAB13, KHDRBS1, TGM1, WLS, RBM14, MON2, RAB7A, HOOK1, RMDN3, SYNJ2BP, ILF2, RPS17, PIK3R4, EPHB2, KRT35, ARAF, LRRC59,
CCT2, CBR1, TBC1D17, COPA, XPOT, NOM1, RAB35, ESD, KRT71, DDB2, RHOG, ATP5F1B, KARS1, ADRM1, ATG4B, HSPA6, MRPL45, ATG2A, HSPA4, CWC27, DDA1, SDF4, PPP2R1A, HLA-B, EXOC8,
SIN3A, TSLIG3A, SNRNP27, CARM1, MRPS5, LAS1L, RPS13, UBA52, NIPSNAP2, HADHA, HSP90B1, GALC, MYL6, MYH4, SFPQ, TAOK3, STX18, PRPF31, RSL1D1, SYNGAP1, RHOA, RAB5A, JAK1, BCAP31, SCAMP2,
MRPS22, SMTN, PIK3C2A, ATP5F1A, RPS15A, PPIA, TRA2A, HAX1, SEC61G, RPS23, RABL2A, RPS20, HSPA1L, WASH2P, NCBP1, PSAP, ERLIN2, AP2A2, OSBPL11, HSPH1, SMN2, BIN1, SNX3, BCL2L2-PABPN1, TSC1,
HSPA7, MRPS2, EPRS1, PRDX2, EFTUD2, TUBA4A, VPS29, SNAP29, EHD4, GTPBP4, ASNS, SELENBP1, MYBBP1A, MAP1LC3C, SMURF1, ASB2, SMARCC1, KRT13, VPS33B, RRAS, HNRNPC, TUBB4B, ULK1, KLC2, AP2B1,
ECHS1, XRN2, CKB, HIP1, GARS1, NEK9, HNRNPR, SNX5, LTA4H, UNC93B1, SRSF10, GNAQ, PDZD8, GBA1, SF3B4, ARAP3, SRSF2, AGO1, ANXA9, SNRPE, EEF1A1, ALYREF, DNTTIP1, PKP3, LONP1,
SNF8, WASHC4, SNRPB, TRAPPC3, RAB21, RTCB, DTNBP1, DCAF1, RPL13A, PYGL, NIBAN2, KRT9, GOLPH3L, IRGQ, PLEKHA1, MAD2L1, CPLX1, OSBPL3, NKIRAS2, ACAP2, LRPPRC, GOLGA4, HNRNPA1, FERMT1, PTK2,
PKP1, ZWILCH, TNRC6B, THOC6, STX17, ACTN1, GADD45GIP1, SPC25, GDI2, DLST, GABARAP, CCDC106, GRWD1, EEF1B2, SRSF3, COPB2, CLTA, NEK6, RB1, HNRNPF, RPL4, DSG4, DAP3, HNRNPL, RPL12,
MVB12A, DDX24, PRPF38B, ARHGAP1, ERBIN, PWP1, ARHGEF10L, ARFRP1, TBC1D4, RAB11FIP5, SNX14, KLC4, HNRNPD, IGF2BP3, ARF6, SNAPIN, MYO1C, TSG101, KNTC1, SEPTIN9, U2AF1, BICD1, CLTCL1, MRPS9, JUP,
KRT80, PRRC2C, GFAP, SYNCRIP, MAPKAPK2, SFT2D2, SERPINH1, SEC61A1, EEF1G, FNBP1, NUP210, MRPS21, ELMO3, CASK, RPS16, RFC4, SNX1, RPL11, WDR77, ZFPL1, GTPBP1, MAPK8, PREPL, KIF11, ERGIC2,
PDS5B, ATP6V1B2, RPTN, RPL31, XPO7, CKAP4, ILF3, NUDC, SNTB2, GNL2, TM9SF1, TCOF1, RAB2A, CSNK2A2, YAE1, SIPA1L2, RPL7A, NOC3L, SIGMAR1, RPL14, STX12, DNM1L, MAP2K4, SCAMP4, NCSTN,
GMPS, MAPK13, NPM1, NBPF8, SNX4, ARHGEF1, KRT2, ARHGAP8, NAGLU, AP2A1, KHSRP, MOV10, AAMP, SKP1, NF1, CIB1, CDSN, RPL36AL, HNRNPA2B1, NEDD4, MRPS15, S100A9, RPL36, MVP, HTT,
USE1, RCBTB1, TTI1, TNK1, SNX7, NAP1L4, KRT77, CHTOP, CCT7, STAT3, XRCC5, MYO3B, TUBGCP2, SH3GLB2, H1-2, DGAT2L7P, VAPA, HYOU1, SACM1L
